# endosome to melanosome transport

Organism: Macaca mulatta
Source: Gene Ontology annotations
Aspect: biological process
Evidence codes: IBA biological aspect of ancestor; IEA electronic annotation

The directed movement of substances from endosomes to the melanosome, a specialised lysosome-related organelle.

Genes annotated directly (3):
- BLOC1S3 (biogenesis of lysosomal organelles complex 1 subunit 3): involved in, IBA; IEA
- RAB32 (RAB32, member RAS oncogene family): involved in, IBA
- RAB38 (RAB38, member RAS oncogene family): involved in, IBA; IEA

Genes annotated directly: involved in, IEA (7):
- AP3D1 (adaptor related protein complex 3 subunit delta 1)
- BLOC1S6 (biogenesis of lysosomal organelles complex 1 subunit 6)
- AP1M1 (adaptor related protein complex 1 subunit mu 1)
- AP1G1 (adaptor related protein complex 1 subunit gamma 1)
- ANKRD27 (ankyrin repeat domain 27)
- OCA2 (OCA2 melanosomal transmembrane protein)
- CD63 (CD63 molecule)

Identifier: GO:0035646
Parent terms: is a endosome to pigment granule transport
